Organism: Mus musculus
Source: miEAA, miRPathDB GO Biological process mature

microRNAs (2):
mmu-miR-142a-5p mmu-miR-33-5p

microRNA set: regulation of MAP kinase activity
